Disease: Schuurs-Hoeijmakers syndrome
Species: Rattus norvegicus
Database: Alliance of Genome Resources disease annotations
Description: An autosomal dominant intellectual developmental disorder that has material basis in an autosomal dominant mutation of the PACS1 gene on chromosome 11q13.1-q13.2.
Identifier: DOID:0070047
Synonyms: autosomal dominant intellectual developmental disorder 17; autosomal dominant mental retardation 17; MRD17; PACS1-RELATED CONDITION; SHMS
Parent terms: is a autosomal dominant intellectual developmental disorder; is a syndrome
Evidence codes: IEA electronic annotation

Associated genes (1):
- Pacs1 (phosphofurin acidic cluster sorting protein 1): implicated via orthology, IEA based on PACS1 (Hsa)
